GO0070273 phosphatidylinositol 4 phosphate binding
Mus musculus, miEAA, miRWalk GO mature

microRNAs (10):
- mmu-miR-136-5p
- mmu-miR-149-5p
- mmu-miR-15a-5p
- mmu-miR-223-3p
- mmu-miR-26a-5p
- mmu-miR-340-5p
- mmu-miR-34b-5p
- mmu-miR-425-5p
- mmu-miR-758-3p
- mmu-miR-9-5p
